cell cycle passage through the metaphase-anaphase transition: arrested
Saccharomyces cerevisiae S288C, Saccharomyces Genome Database phenotype annotations

Progression of cells from metaphase to anaphase during M phase of the mitotic cell cycle.

Genes whose perturbation gives this phenotype (2):
- YKU70 (ATP-dependent DNA helicase YKU70): null, classical genetics, elevated temperature (37°C), cells accumulate at medial nuclear division with slow kinetics; accumulate ssDNA in subtelomeric Y'  PMID:12154123
- CDC5 (polo kinase CDC5): null, classical genetics, alpha-factor arrest at 23C then grown at non-permissive temperature; accumulated large budded cells  PMID:32099015
